Organism: Homo sapiens
Source: Harmonizome dataset CTD Gene-Disease Associations
Set type: disease
Association: gene-disease associations by manual literature curation
Measurement: association by literature curation

Genes (10):
- LCN2 (lipocalin 2)
- UMPS (uridine monophosphate synthetase)
- CAD (carbamoyl-phosphate synthetase 2, aspartate transcarbamylase, and dihydroorotase)
- TFR2 (transferrin receptor 2)
- TFRC (transferrin receptor)
- HBB (hemoglobin subunit beta)
- DHODH (dihydroorotate dehydrogenase (quinone))
- EPO (erythropoietin)
- HAMP (hepcidin antimicrobial peptide)
- HBA2 (hemoglobin subunit alpha 2)

Set: beta-Thalassemia
A thalassemia characterized by the reduced or absent synthesis of the beta globin chains of hemoglobin. (Human Disease Ontology, DOID_12241)
Link: http://ctdbase.org/detail.go?type=disease&acc=MESH:D017086
